DrugBank Drug Targets
Organism: Homo sapiens
Source: Harmonizome
Sets of proteins targeted by drugs by manual literature curation

## 4-(4-chlorobenzyl)-1-(7H-pyrrolo[2,3-d]pyrimidin-4-yl)piperidin-4-aminium
Genes: PKIA, PRKACA

## 3-[2-(2-BENZYLOXYCARBONYLAMINO-3-METHYL-BUTYRYLAMINO)-PROPIONYLAMINO]-4-OXO-PENTANOIC ACID
Genes: CASP1

## N-Ethyl Retinamide
Genes: RBP4

## (S)-N-(4-carbamimidoylbenzyl)-1-(2-(cyclopentyloxy)ethanoyl)pyrrolidine-2-carboxamide
Genes: F2, PRSS1

## 4-METHYL-PENTANOIC ACID {1-[4-GUANIDINO-1-(THIAZOLE-2-CARBONYL)-BUTYLCARBAMOYL]-2-METHYL-PROPYL}-AMIDE
A guanidine that has formula C20H36N6O3S. (Chemical Entities of Biological Interest Ontology, CHEBI_40422)
Genes: F11

## 2-[(1S)-1-BENZYL-2-SULFANYLETHYL]-1H-IMIDAZO[4,5-C]PYRIDIN-5-IUM
Genes: MME

## Tetrabutylammonium Ion
Genes: IGKC

## 2-Amino-7-[2-(2-Hydroxy-1-Hydroxymethyl-Ethylamino)-Ethyl]-1,7-Dihydro-Purin-6-One
Genes: PNP

## N-Hydroxy-4-(Methyl{[5-(2-Pyridinyl)-2-Thienyl]Sulfonyl}Amino)Benzamide
Genes: HDAC8

## Lanosterol
A tetracyclic triterpenoid that is lanosta-8,24-diene substituted by a beta-hydroxy group at position 3. It is the compound from which all steroids are derived. (Chemical Entities of Biological Interest Ontology, CHEBI_16521)
Genes: LSS

## 2-Hydroxy-5-[4-(2-Hydroxy-Ethyl)-Piperidin-1-Yl]-5-Phenyl-1h-Pyrimidine-4,6-Dione
A heteroarylpiperidine that has formula C17H21N3O4. (Chemical Entities of Biological Interest Ontology, CHEBI_40990)
Genes: MMP8

## 3-(3,5-Dibromo-4-Hydroxy-Benzoyl)-2-Ethyl-Benzofuran-6-Sulfonic Acid [4-(Thiazol-2-Ylsulfamoyl)-Phenyl]-Amide
Genes: PTPN1

## Uridine-5'-Monophosphate
Genes: B4GALT1, GLT6D1, ISG20, LSM6, UCKL1

## Protoporphyrin Ix Containing Co
Genes: CYCS, PTGS1

## TERT-BUTYL 2-CYANO-2-METHYLHYDRAZINECARBOXYLATE
Genes: CTSK

## 5'-Guanosine-Diphosphate-Monothiophosphate
Genes: ARF6, RAB11A, TGM3

## 3-(4-Amino-1-Tert-Butyl-1h-Pyrazolo[3,4-D]Pyrimidin-3-Yl)Phenol
A pyrazolopyrimidine that has formula C15H17N5O. (Chemical Entities of Biological Interest Ontology, CHEBI_40421)
Genes: CBR1

## N-{[(2S,3S)-3-(ETHOXYCARBONYL)OXIRAN-2-YL]CARBONYL}-
Genes: CTSB

## 2-Deoxy-Glucose-6-Phosphate
Genes: PYGM

## 2-chloro-4-{[(1R,3Z,7S,7aS)-7-hydroxy-1-(trifluoromethyl)tetrahydro-1H-pyrrolo[1,2-c][1,3]oxazol-3-ylidene]amino}-3-methylbenzonitrile
Genes: AR

## D-Arginine
A D-alpha-amino acid that is the D-isomer of arginine. (Chemical Entities of Biological Interest Ontology, CHEBI_15816)
Genes: CKM

## Nicotinamide 8-Bromo-Adenine Dinucleotide Phosphate
Genes: PGD

## 3-AMINO-AZACYCLOTRIDECAN-2-ONE
Genes: MMP8

## (2S,3S)-3-AMINO-4-(3,3-DIFLUOROPYRROLIDIN-1-YL)-N,N-DIMETHYL-4-OXO-2-(TRANS-4-[1,2,4]TRIAZOLO[1,5-A]PYRIDIN-6-YLCYCLOHEXYL)BUTANAMIDE
Genes: DPP4

## 1-[3,3-Dimethyl-2-(2-Methylamino-Propionylamino)-Butyryl]-Pyrrolidine-2-Carboxylic Acid(1,2,3,4-Tetrahydro-Naphthalen-1-Yl)-Amide
Genes: XIAP

## N-{3-[(4-{[3-(TRIFLUOROMETHYL)PHENYL]AMINO}PYRIMIDIN-2-YL)AMINO]PHENYL}CYCLOPROPANECARBOXAMIDE
An aminopyrimidine that has formula C21H18F3N5O. (Chemical Entities of Biological Interest Ontology, CHEBI_41363)
Genes: AURKA

## [4-({5-(AMINOCARBONYL)-4-[(3-METHYLPHENYL)AMINO]PYRIMIDIN-2-YL}AMINO)PHENYL]ACETIC ACID
Genes: INSR, IRS1, MAPK1

## 7-BENZYL-1,3-DIMETHYL-8-PIPERAZIN-1-YL-3,7-DIHYDRO-PURINE-2,6-DIONE
A piperazine that has formula C18H23N6O2. (Chemical Entities of Biological Interest Ontology, CHEBI_45565)
Genes: DPP4

## 1-(2,6-Dichlorophenyl)-5-(2,4-Difluorophenyl)-7-Piperidin-4-Yl-3,4-Dihydroquinolin-2(1h)-One
A heteroarylpiperidine that has formula C26H22Cl2F2N2O. (Chemical Entities of Biological Interest Ontology, CHEBI_47101)
Genes: MAPK14

## (3R)-4-[(3R)-3-AMINO-4-(2,4,5-TRIFLUOROPHENYL)BUTANOYL]-3-(2,2,2-TRIFLUOROETHYL)-1,4-DIAZEPAN-2-ONE
A N-carbonyldiazepane that has formula C17H19F6N3O2. (Chemical Entities of Biological Interest Ontology, CHEBI_40338)
Genes: DPP4

